Organism: Arabidopsis thaliana
Source: Gene Ontology annotations
Aspect: biological process
Evidence codes: IEA electronic annotation; IGI genetic interaction; IMP mutant phenotype

Genes annotated directly (7):
- CDC2 (cell division control 2): involved in, IMP PMID:24687979
- FLP (Duplicated homeodomain-like superfamily protein): involved in, IMP PMID:23662679; IEA
- MYB100 (myb domain protein 100): involved in, IEA
- MYB22 (myb domain protein 22): involved in, IEA
- MYB88 (myb domain protein 88): involved in, IMP PMID:23662679; IEA
- SCD1 (stomatal cytokinesis defective / SCD1 protein (SCD1)): acts upstream of or within, IMP PMID:12874123
- TSO1 (Tesmin/TSO1-like CXC domain-containing protein): acts upstream of or within, IGI with SOL1, TCX2 PMID:30665887

GO term: guard mother cell cytokinesis
The stereotyped symmetric cell division by which guard mother cell give rise to stomatal guard cells.
Identifier: GO:0010235
Synonyms: guard mother cell division
Parent terms: is a cytokinesis by cell plate formation; part of stomatal lineage progression
